Transcription factor: SOX14 (SRY-box transcription factor 14)
Species: Homo sapiens
Database: ChEA3, Enrichr query co-occurrence library
Content: the 300 genes that most often appear with the factor in gene lists submitted for enrichment analysis

Co-occurring genes (292):
SLC6A2, PITX2, GBX2, FOXD3, PAX3, FOXB1, IRX1, LHX5, PAX7, UNCX, FEZF2, BARHL2, GATA3, LHFPL3, OSER1, ZIC1, EN1, SOX2, LMX1B, POU4F2, PAX9, FOXA2, IRX4, EBF2, NR5A1,
OTP, LPAR1, SHOX2, NR2F2, ALX4, OTX2, CACNA1A, IRX3, TLX3, EN2, ONECUT1, ONECUT2, ESRRG, OLIG3, LMX1A, TBX15, SALL3, EBF3, FOXA1, SOX1, ISL1, ELAVL2, PHOX2B, GSX1, LHX8,
TAC1, LHX2, INSM1, POU4F1, TFAP2B, DBX1, SIM1, LHX1, TBX5, OLIG2, POU4F3, POU3F3, TBXT, NXPH1, BCL11A, ZIC2, LHX9, RBFOX1, ADCYAP1, TMEM132D, SIX2, CHD6, DLX2, SOX9, DMRTA2,
ZIC4, FOXG1, TFAP2A, SIM2, PAX1, EOMES, OTX1, SIX6, PAX2, NEUROG2, DPP6, TRPM2, TBX4, AJAP1, AURKB, LGALSL, IRX2, TLX1, HOXD12, ANK1, CDH8, PCDH8, CBLN1, FEV, TFAP2C,
MECOM, SALL1, FOXC2, ASCL1, EBF1, CARTPT, SORCS3, SOX3, ALX1, TBX1, BHLHE40, NEUROD1, NR2E1, MAFB, MSX2, PTF1A, DLX1, PAX5, SP8, HOXD10, HOXD9, POU3F2, HMX1, HOXA5, ZIC3,
BARX1, MSX1, BARHL1, HOXD11, SOX17, WT1, PAX6, CYP26B1, GSC, NEUROG1, TWIST2, DLEC1, TBX18, SOX11, SOX21, MYOD1, PITX1, PROX1, EVX1, MEIS2, NR4A2, LBX1, NPTX2, PDHX, DLGAP2,
EPHB1, TINAGL1, FGF12, GAD1, EGR3, LEF1, NR5A2, POU3F1, ID4, CXCR4, GFI1, LHX3, SFRP2, PRDM13, TBX3, UBA2, NEUROG3, GATA4, DLX6, HAND1, PCDH17, TAFA5, GAD2, BHLHE22, ATOH1,
IRX5, FOXF2, ADRA1D, OSR2, CELF4, FOXE1, TCERG1L, HMX2, SIX1, EGR1, CDH19, TBR1, VSX2, DMRT1, EMX2, BDNF, MRTFA, MEIS1, HIC1, PLPPR3, CACNA1E, GSX2, HMX3, UNC5D, HOXD1,
RELN, TBX2, NOG, LHX4, GRIK3, NELL1, ESR1, TWIST1, IGSF21, CUX2, CDX2, FOXD1, HOXC13, HOOK2, CSMD1, CXCL10, NTF3, OPCML, HOXC4, PLD5, FLI1, EGR2, HOXB3, CYP26A1, NHLH2,
VAX1, NPPC, RUNX3, LGALS12, SSTR1, FOS, PRDM16, VSIG2, PENK, C1QL2, PRRX1, CDH4, ISL2, NRG3, FZD10, TBX20, TCF21, EFNA2, EVX2, MAF, PRKRA, PTP4A3, FEZF1, NRN1, NPY,
SYNDIG1, KLF4, CLSTN2, GALR1, HS3ST2, HNF1B, ESRRB, HOXC10, CASZ1, MOCOS, SHH, ETS1, C1QTNF1, SATB2, ATF3, PCSK2, CDH11, BARX2, SKOR1, COL2A1, BMP2, ERBB4, HHAT, CBLN4, TMEM132C,
DLX5, RFX4, TRHDE, KCNMA1, DMRT2, HOXD8, GREM1, EGR4, ASIC2, HAND2, IRX6, ALDH1A2, ADARB2, RORA, FOXQ1, NR2F1, PXDN
